intermediate stratum of r1Tr
Mus musculus, Enrichr library Allen Brain Atlas

Set type: genes expressed above or below the brain average in a brain structure
Resource: http://www.brain-map.org/

Up-regulated or higher (301):
Abca1 Abca6 Abcc10 ACSM2A Adamts2 Adamts3 Adhfe1 Adora3 Agap1 Agtr2 Aida Ak8 Akap8 Aktip Alg14 Alkbh6 Amigo3 Ankrd9 Ano10 Ap1ar Ap1m2 Ap4e1 Asb17 Atp1b3 Atp6v1g3
Baz2b Bcas1 Bcl2 Bcl2l13 Best1 Brca1 Btbd2 C19ORF45 C1ORF112 C3ORF17 C5ORF63 C7ORF49 C7ORF55 C8ORF82 C9orf72 Calcb Cask Ccna2 Ccr3 Cdc7 Cdv3 Cdx4 Cep290 Cfap70 Chchd7
Cited1 Clcn6 Clpb Cmc1 Col14a1 Coxfa4l2 Cpne1 Cpne3 Crebl2 Crygn Ctcf Gip Cxxc4 Dbh Dcaf15 Dhrs1 Diaph1 Drd5 Dsc2 Dtx3l Dusp22 DYNLT1 Eci2 Edn1 Eef1akmt2
Epc2 Esrp2 Esrrg Fam120b Farsa Fbxo5 Fchsd2 Fen1 Fez2 Fgd1 Fitm2 Ftmt Fyb2 Gal3st1 Galnt7 Gbp2 Ghrl Glis2 Gmppb Gnat1 Gne Golim4 Gpld1 Gpr39 Gpsm1
Gtf2a1l Hars1 Hccs Hddc2 Hibch Hjv Hsdl1 Idi1 Igdcc3 Igsf10 Igsf5 Il1rl1 Ing3 Ipo8 Iqcb1 Irx3 Irx4 Isl2 Itga3 Itga9 Itgb1bp2 Itsn2 Katnip Kcng2 Kctd10
KIAA0586 Klk10 Lhx4 Lipa LOC101928991 LOC390937 Lpcat2 Lrrc26 Lyg2 Lyzl6 M6pr MAGEA11 Maoa Mapkbp1 Mecp2 Med31 Mms22l Mob1b Mogs Mphosph9 Mrap2 Mrm1 Mrm3 Mrpl10 Muc5b
Mutyh Myo6 Myom2 N4bp2 Ncf1 Ndufb4 Nectin4 Nek4 Neurod4 Nfatc2 Ninj1 Nipal1 Nipbl Nol9 Nsd2 Nsmaf Nup210l Nxph4 Oprm1 Or4b1 Orc3 Orc5 P2ry2 Pard3b Pard6a
Pcgf5 Pcolce2 Pdcd2 Pdcl3 Pdgfd Pfdn2 Pfkfb2 Pgm3 Phip Phox2b Phtf1 Pias4 Pkmyt1 Plau Plin5 Plpp4 Polg2 Polh Pom121l2 Pomt1 Ppl Ppp1r3g Ppp3r2 Prkaa1 Ptger2
Pth Rac3 Raf1 Rbak Reg3a Rel Rgp1 Rhbdd3 Rnaseh2a Rnaseh2c RNF113A Rpain Rpgrip1l Rpp30 Rps18 Rps20 Runx2 Rwdd1 Rwdd2a S100a1 S1pr2 Sanbr Sarnp Saxo6 Scamp1
Scgb3a1 Scrib Scrn2 Sdf2 Sele Sem1 Senp5 Sesn2 Sftpc Shcbp1 Slbp Slc10a4 Slc29a2 Slc37a4 Slc6a2 Slc6a4 Spdef Spire2 Spr Srpra Supv3l1 Surf2 Syt3 Tasp1 Tchp
Tecta Timm10 Timm8a1 Tmc2 Tmco6 Tmem102 Tmem86b Tnk2 Top1mt TPD52L3 Tpra1 Trabd Traf1 Trappc1 Trex2 Trim14 Trim36 Tsks Tspan12 Txnrd1 Ube2u Ubr1 Ufd1 Unc45b Unc5cl
Upp2 Usp37 Usp6nl Uts2 Vezf1 Vgll2 VN1R4 Vsx1 Wdr44 Wdr59 Wnt10b Wtap Wwox Xaf1 Xkr6 Zbtb8os Zcchc2 Zdhhc1 Zfp30 Zfp689 Zmat1 Zmym1 ZNF274 ZNF420 ZNF449
Zscan21

Down-regulated or lower (300):
Aadac, Abl2, Adam20, Adamts15, Adcy4, Aebp1, Alg3, Ankrd28, Ankrd44, Anxa13, Ap4m1, Apex2, Arpp19, Arsk, Aspm, Bach2, Bhlhe23, Bpifb4, Bspry, C10ORF62, C12ORF56, C14ORF39, C16ORF52, C19ORF25, C1d,
C1ORF177, C1qb, C1qtnf2, C2ORF73, C3ORF52, C9ORF40, Cabp2, Cadm2, Casp7, Ccdc134, Ccdc180, Cct6b, Cd109, Cd19, Cd320, Cd46, Cd80, Cenpk, Chrne, Clcc1, Cldn19, Cldn7, Clec4g, Clrn1, Cndp1,
Cnot6l, Cntln, Col8a1, Col8a2, COMMD3-BMI1, Crabp1, Crabp2, Crebzf, Crip1, Crls1, Cryz, Cst11, Ctss, Ctxn2, Cxcl13, Dapk2, Dapp1, Dennd10, Dmbt1, Dnali1, Dpt, Dpy19l2, DUSP13, Dytn, Eddm3b,
Efcab6, Efhd1, Eif4enif1, Emp3, Engase, Enpp3, Eps8l3, Epsti1, Ercc8, Erp27, Fam161a, Fam162b, Fancb, Farp2, Fblim1, Fcgr2b, Fgf3, Fjx1, Fosl1, Foxl1, Fscn3, Fsd2, Fxyd1, Fzd2, Gbp6,
Gngt1, Gp6, Gpc6, Gpr15, Gpr4, Gpr55, Gprasp3, Gpx7, Gpx8, Gstm1, Gsto2, Gtf2a2, Hacd4, Hdac10, Heca, Hk3, Hpx, Hrh4, Hyal1, Ifi35, Il13ra1, Il34, Il4, Itga1, Itgam,
Itih1, Kcnh6, Kcnk7, Kcp, Kdm6a, KIAA1804, KIF4A, Klk4, Kremen2, Krt6b, Krt84, Krtcap3, Lama4, Lgsn, Limk1, LOC101929327, Lpar5, Lrit1, Lrr1, Lrrc40, Lrrc42, Ltf, Mageb5, Maml3, Mboat1,
Mc3r, Med7, Mefv, Mkrn1, Mpl, Mpzl2, Mpzl3, Mtbp, Mtfr1, Musk, Mycbpap, Myod1, Myom3, Naga, Nkain3, Npas2, Npy2r, Nt5e, Nudt6, Nupr1, Nxph2, Oip5, Olah, Omp, Or10q1,
Or10s1, Or10w1, OR2T8, Or2v2, OR4C45, Or4m1, Or56a3, Or56a4, Or6a2, Or6k2, Or6n1, OR7C1, Pard6g, Pbk, Pkn2, Pkp4, Plcb3, Plxnc1, Pnrc2, Poglut2, Pou4f3, Ppef2, Pprc1, Prox1, Prph2,
Prr14, Prr9, Pudp, Rad51ap1, Ramp2, Rbbp8, Rbp3, Rbpms, Rcc1l, Rfc4, Rfx3, Rnase13, Rnf144a, Rnf169, Rnf186, Rnf2, Scgb3a2, Scn3a, Scn7a, Scube3, Sebox, Sectm1b, Serp1, Spic, Setbp1,
Sh3yl1, Shmt1, Slc25a32, Slc25a35, Slc35d1, Slc44a4, Slc66a1, Slc6a19, Slc6a3, SLCO1B3, SLCO6A1, Slfnl1, Slurp1, Smagp, Spaca1, Spag16, Srpx2, Stoml3, Sult1c2, Svbp, Taf7l, Tagln2, Tapbpl, TAS2R13, Tas2r142-ps5,
Tceal7, Tcfl5, Tdg, Tdrd1, Tent5b, Terb1, Tfap2d, Ticam1, Tinagl1, Tlr9, Tmem119, Tmem144, Tmem171, Tmem79, Tnfaip8l1, Tnfsf13, Tnfsf18, Tnfsf8, Trem1, Trib3, Trip13, Trpv1, Ttll3, Ttll4, Ttll6,
Twsg1, Ucp1, Uggt2, Ulbp1, Ung, Uqcrq, Usp18, Vwa3a, Wbp2nl, Wdr74, Wdr86, Wdsub1, Wipf1, Wnt5a, Xrcc2, Xrcc4, Zcchc9, Zdhhc12, Zdhhc23, Zfp341, Zfp579, ZNF616, ZNF7, Zpld1, Zswim3
